myricetin BOSS
Homo sapiens, Enrichr library DSigDB

Set type: genes related to a drug: targets, kinase assay hits, perturbation signatures and literature links
Resource: http://tanlab.ucdenver.edu/DSigDB/DSigDBv1.0/

Genes (76):
CYP2C19, HPGD, TOP1, CASP3, PSIP1, RIN1, ITGA4, PLA2G7, KDM4A, ALPL, CLK3, GSK3A, SLC7A1, GLS, PIK3CA, ESR1, WRN, FGF22, PIM2, RNASEH1, ALDH1A1, CYCS, CYP2C9, EZH2, KDM4E,
BBS9, L3MBTL1, TRA, POLB, PREPL, TDP1, UHRF1, BAZ2B, STK33, POLH, CBX1, TNF, MPHOSPH8, CYGB, EHMT2, RECQL, APEX1, APOBEC3G, CYP1A2, GPR35, PLK1, GSTO1, CASP6, MAPT, CDT1,
ALOX15, THPO, APOBEC3A, HSD17B10, INS, AURKB, BLM, TOP2A, GFER, HSP90AA1, POLK, CYP2C8, ABL1, SENP1, MMP1, ATP1B1, PRMT1, FEN1, PAFAH1B2, POLI, GPX1, ALPG, MMP9, MBD2, PAFAH1B3,
SENP8
